Gene list: GOBP_ENZYME_DIRECTED_RRNA_PSEUDOURIDINE_SYNTHESIS
Species: Homo sapiens
Database: MSigDB 2026.2.Hs, GO biological process
Description: enzyme-directed rRNA pseudouridine synthesis
Exact source: GO:0000455

Members (6):
RPUSD2 RPUSD4 RPUSD3 DKC1 RPUSD1 TSR3
